Organism: Homo sapiens
Source: miEAA, miRPathDB GO Biological process mature

microRNAs (1):
- hsa-miR-335-5p

microRNA set: regulation of complement activation
